GO0016050 vesicle organization
Mus musculus, miEAA, miRWalk GO mature

microRNAs (16):
mmu-miR-103-3p, mmu-miR-107-3p, mmu-miR-15a-5p, mmu-miR-17-5p, mmu-miR-190a-5p, mmu-miR-19b-3p, mmu-miR-24-3p, mmu-miR-297a-5p, mmu-miR-29a-3p, mmu-miR-29b-3p, mmu-miR-29c-3p, mmu-miR-301b-3p, mmu-miR-30e-5p, mmu-miR-324-3p, mmu-miR-340-5p, mmu-miR-362-5p
